Gene set: mast cell activation involved in immune response
Species: Homo sapiens
Database: Harmonizome dataset GO Biological Process Annotations
Description: The change in morphology and behavior of a mast cell resulting from exposure to a cytokine, chemokine, soluble factor, or to (at least in mammals) an antigen which the mast cell has specifically bound via IgE bound to Fc-epsilonRI receptors, leading to the initiation or perpetuation of an immune response. (Gene Ontology, GO_0002279)
Link: http://amigo.geneontology.org/amigo/term/GO:0002279
Set type: biological process
Association: gene-biological process associations from curated gene annotations
Measurement: association by literature curation

Genes (12):
S100A13, MRGPRX2, CPLX2, PIK3CG, PIK3CD, LAT2, MILR1, PLA2G3, LAT, RASGRP1, CHGA, KIT
